Neurogenic Transcription Factors Role in Hirschsprung Disease
Homo sapiens, Enrichr library Elsevier Pathway Collection

Set type: genes taking part in a curated pathway
Resource: http://www.transgene.ru/disease-pathways/

Genes (20):
- BMP2 (bone morphogenetic protein 2)
- SMAD9 (SMAD family member 9)
- BMPR2 (bone morphogenetic protein receptor type 2)
- EDNRB (endothelin receptor type B)
- BMPR1A (bone morphogenetic protein receptor type 1A)
- PHOX2B (paired like homeobox 2B)
- ASCL1 (achaete-scute family bHLH transcription factor 1)
- ZEB2 (zinc finger E-box binding homeobox 2)
- SMAD5 (SMAD family member 5)
- RET (ret proto-oncogene)
- L1CAM (L1 cell adhesion molecule)
- PAX3 (paired box 3)
- BMP4 (bone morphogenetic protein 4)
- SMAD1 (SMAD family member 1)
- SOX9 (SRY-box transcription factor 9)
- TLX2 (T cell leukemia homeobox 2)
- SMAD4 (SMAD family member 4)
- SOX10 (SRY-box transcription factor 10)
- SIM2 (SIM bHLH transcription factor 2)
- ARNT2 (aryl hydrocarbon receptor nuclear translocator 2)
